Organism: Sus scrofa
Source: Gene Ontology annotations
Aspect: biological process
Evidence codes: IEA electronic annotation

Genes annotated directly (1):
- PNPLA3 (patatin like phospholipase domain containing 3): involved in, IEA

GO term: triglyceride acyl-chain remodeling
Remodeling the acyl chains of triacylglycerol, through sequential deacylation and re-acylation reactions, to generate triacylglycerol containing different types of fatty acid acyl chains.
Identifier: GO:0036153
Synonyms: triacylglycerol acyl-chain remodeling; triglyceride acyl-chain remodelling
Parent terms: is a triglyceride metabolic process; is a acylglycerol acyl-chain remodeling
